Diverticulitis
Homo sapiens, Enrichr library Jensen DISEASES

Set type: genes associated with a disease
Resource: http://diseases.jensenlab.org/

Genes (9):
ACADS, BCL2L10, CCDC110, CRCT1, CRP, ITGA2, RIOK3, SAMD8, TRNAU1AP
